# protein targeting to membrane

Organism: Homo sapiens
Source: Gene Ontology annotations
Aspect: biological process
Evidence codes: IBA biological aspect of ancestor; IDA direct assay; IEA electronic annotation; IMP mutant phenotype; ISS sequence or structural similarity; NAS non-traceable author statement; TAS traceable author statement

The process of directing proteins towards a membrane, usually using signals contained within the protein.

Genes annotated directly (18):
- ADORA1 (adenosine A1 receptor): involved in, IEA
- ANKRD13C (ankyrin repeat domain 13C): involved in, IMP (has input PTGDR; has input PTGDR2) PMID:20959461; IBA
- AQP11 (aquaporin 11): involved in, ISS; IEA
- CACNG2 (calcium voltage-gated channel auxiliary subunit gamma 2): involved in, IEA
- CHM (CHM Rab escort protein): involved in, IMP PMID:7957092; IBA
- ICMT (isoprenylcysteine carboxyl methyltransferase): involved in, TAS PMID:9614111
- MICALL1 (MICAL like 1): involved in, IMP PMID:19864458
- MYO1C (myosin IC): involved in, IDA (has input KIRREL1; occurs in podocyte) PMID:21402783; IDA (has input KIRREL1) PMID:21402783; IMP (has input KDR) PMID:23262137
- NCF1 (neutrophil cytosolic factor 1): involved in, IDA PMID:12356722
- PRKCI (protein kinase C iota): involved in, NAS PMID:11257119
- RAB3IP (RAB3A interacting protein): involved in, IDA (has input RAB8A) PMID:23382462
- RABGEF1 (RAB guanine nucleotide exchange factor 1): involved in, IMP (has input RAB5A) PMID:23382462
- RTP3 (receptor transporter protein 3): involved in, IDA PMID:16720576; IBA
- RTP4 (receptor transporter protein 4): involved in, IDA PMID:16720576; IBA
- SDCBP (syndecan binding protein): involved in, NAS PMID:10230395
- SEC63 (SEC63 protein translocation regulator): involved in, TAS PMID:10799540
- TAOK2 (TAO kinase 2): involved in, NAS PMID:10660600
- YIF1B (Yip1 interacting factor homolog B, membrane trafficking protein): involved in, ISS; IEA

Genes annotated directly: involved in, IBA (34):
CHML, GOLGA7, GOLGA7B, NACA, NACA2, NACA4P, NACAD, RABGGTB, RTP1, RTP2, RTP5, VPS37A, VPS37B, VPS37C, VPS37D, ZDHHC1, ZDHHC11, ZDHHC11B, ZDHHC12, ZDHHC14, ZDHHC15, ZDHHC18, ZDHHC19, ZDHHC2, ZDHHC20,
ZDHHC21, ZDHHC22, ZDHHC23, ZDHHC24, ZDHHC3, ZDHHC4, ZDHHC6, ZDHHC7, ZDHHC9

Genes annotated directly: involved in, ISS (4):
- PARD3 (par-3 family cell polarity regulator)
- PIKFYVE (phosphoinositide kinase, FYVE-type zinc finger containing)
- ATG3 (autophagy related 3)
- ARL6 (ARF like GTPase 6)

Further genes annotated to more specific terms (186):
ABR-AS1, APTR, BAG6, BHLHE40-AS1, CHMP4A, CHMP4B, COPB2-DT, CSTF3-DT, CTTN-DT, DENND6A-DT, ELF2-DT, FTX, GET4, GNPNAT1-DT, GOLGA2P5, HDAC11-AS1, HNF1A-AS1, Homo sapiens (human) HSALNT0003391, Homo sapiens (human) HSALNT0174132, Homo sapiens (human) HSALNT0229752, Homo sapiens (human) HSALNT0276967, Homo sapiens (human) HSALNT0278727, Homo sapiens (human) HSALNT0279325, Homo sapiens (human) HSALNT0279326, Homo sapiens (human) HSALNT0279327,
Homo sapiens (human) HSALNT0282329, Homo sapiens (human) HSALNT0302832, Homo sapiens (human) HSALNT0317441, Homo sapiens (human) HSALNT0357127, Homo sapiens (human) HSALNT0388429, Homo sapiens (human) HSALNT0388430, Homo sapiens (human) HSALNT0405161, Homo sapiens (human) Metazoan signal recognition particle RNA (ENSG00000196274.5), Homo sapiens (human) Metazoan signal recognition particle RNA (ENSG00000203411.3), Homo sapiens (human) Metazoan signal recognition particle RNA (ENSG00000203573.4), Homo sapiens (human) Metazoan signal recognition particle RNA (ENSG00000237611.2), Homo sapiens (human) Metazoan signal recognition particle RNA (ENSG00000268154.2), Homo sapiens (human) Metazoan signal recognition particle RNA (ENSG00000273524.1), Homo sapiens (human) Metazoan signal recognition particle RNA (ENSG00000273725.1), Homo sapiens (human) Metazoan signal recognition particle RNA (ENSG00000273846.1), Homo sapiens (human) Metazoan signal recognition particle RNA (ENSG00000273950.1), Homo sapiens (human) Metazoan signal recognition particle RNA (ENSG00000273975.1), Homo sapiens (human) Metazoan signal recognition particle RNA (ENSG00000273979.1), Homo sapiens (human) Metazoan signal recognition particle RNA (ENSG00000273986.1), Homo sapiens (human) Metazoan signal recognition particle RNA (ENSG00000274079.1), Homo sapiens (human) Metazoan signal recognition particle RNA (ENSG00000274135.1), Homo sapiens (human) Metazoan signal recognition particle RNA (ENSG00000274206.1), Homo sapiens (human) Metazoan signal recognition particle RNA (ENSG00000274357.1), Homo sapiens (human) Metazoan signal recognition particle RNA (ENSG00000274660.1), Homo sapiens (human) Metazoan signal recognition particle RNA (ENSG00000274711.1),
Homo sapiens (human) Metazoan signal recognition particle RNA (ENSG00000274883.1, ENSG00000275602.1, ENSG00000277055.1), Homo sapiens (human) Metazoan signal recognition particle RNA (ENSG00000275362.1), Homo sapiens (human) Metazoan signal recognition particle RNA (ENSG00000275587.1, ENSG00000278770.1), Homo sapiens (human) Metazoan signal recognition particle RNA (ENSG00000275680.1), Homo sapiens (human) Metazoan signal recognition particle RNA (ENSG00000275696.1), Homo sapiens (human) Metazoan signal recognition particle RNA (ENSG00000275788.1), Homo sapiens (human) Metazoan signal recognition particle RNA (ENSG00000275808.1), Homo sapiens (human) Metazoan signal recognition particle RNA (ENSG00000275975.1), Homo sapiens (human) Metazoan signal recognition particle RNA (ENSG00000275978.1), Homo sapiens (human) Metazoan signal recognition particle RNA (ENSG00000276096.1), Homo sapiens (human) Metazoan signal recognition particle RNA (ENSG00000276123.1), Homo sapiens (human) Metazoan signal recognition particle RNA (ENSG00000276213.1), Homo sapiens (human) Metazoan signal recognition particle RNA (ENSG00000276359.1), Homo sapiens (human) Metazoan signal recognition particle RNA (ENSG00000276396.1), Homo sapiens (human) Metazoan signal recognition particle RNA (ENSG00000276493.1), Homo sapiens (human) Metazoan signal recognition particle RNA (ENSG00000276525.1), Homo sapiens (human) Metazoan signal recognition particle RNA (ENSG00000276532.1), Homo sapiens (human) Metazoan signal recognition particle RNA (ENSG00000276645.1), Homo sapiens (human) Metazoan signal recognition particle RNA (ENSG00000276713.1), Homo sapiens (human) Metazoan signal recognition particle RNA (ENSG00000276782.1), Homo sapiens (human) Metazoan signal recognition particle RNA (ENSG00000276988.1), Homo sapiens (human) Metazoan signal recognition particle RNA (ENSG00000277118.1), Homo sapiens (human) Metazoan signal recognition particle RNA (ENSG00000277127.1), Homo sapiens (human) Metazoan signal recognition particle RNA (ENSG00000277141.1), Homo sapiens (human) Metazoan signal recognition particle RNA (ENSG00000277168.1),
Homo sapiens (human) Metazoan signal recognition particle RNA (ENSG00000277233.1), Homo sapiens (human) Metazoan signal recognition particle RNA (ENSG00000277250.1), Homo sapiens (human) Metazoan signal recognition particle RNA (ENSG00000277308.1), Homo sapiens (human) Metazoan signal recognition particle RNA (ENSG00000277385.1), Homo sapiens (human) Metazoan signal recognition particle RNA (ENSG00000277446.1), Homo sapiens (human) Metazoan signal recognition particle RNA (ENSG00000277473.1), Homo sapiens (human) Metazoan signal recognition particle RNA (ENSG00000277605.1), Homo sapiens (human) Metazoan signal recognition particle RNA (ENSG00000277668.1), Homo sapiens (human) Metazoan signal recognition particle RNA (ENSG00000277740.1), Homo sapiens (human) Metazoan signal recognition particle RNA (ENSG00000278100.1), Homo sapiens (human) Metazoan signal recognition particle RNA (ENSG00000278109.1), Homo sapiens (human) Metazoan signal recognition particle RNA (ENSG00000278250.1), Homo sapiens (human) Metazoan signal recognition particle RNA (ENSG00000278459.1), Homo sapiens (human) Metazoan signal recognition particle RNA (ENSG00000278640.1), Homo sapiens (human) Metazoan signal recognition particle RNA (ENSG00000278701.1), Homo sapiens (human) Metazoan signal recognition particle RNA (ENSG00000278702.1), Homo sapiens (human) Metazoan signal recognition particle RNA (ENSG00000278785.1), Homo sapiens (human) Metazoan signal recognition particle RNA (ENSG00000280502.1, ENSG00000281029.1), Homo sapiens (human) Metazoan signal recognition particle RNA (ENSG00000283438.1), Homo sapiens (human) Metazoan signal recognition particle RNA (ENSG00000283636.1), Homo sapiens (human) Metazoan signal recognition particle RNA (multiple genes), Homo sapiens (human) ncRNA, Homo sapiens (human) non-protein coding lnc-ASXL1-1:1, Homo sapiens (human) non-protein coding lnc-CREG1-3:5, Homo sapiens (human) non-protein coding lnc-ELMOD2-2:1,
Homo sapiens (human) non-protein coding lnc-FNDC10-1:6, Homo sapiens (human) non-protein coding lnc-KIAA0930-1:7, Homo sapiens (human) non-protein coding lnc-LRR1-1:1, Homo sapiens (human) non-protein coding lnc-NCOA2-1:2, Homo sapiens (human) non-protein coding lnc-SMTN-2:1, Homo sapiens (human) non-protein coding lnc-STX8-1:10, Homo sapiens (human) non-protein coding lnc-STX8-1:3, Homo sapiens (human) non-protein coding lnc-STX8-1:4, Homo sapiens (human) non-protein coding lnc-STX8-1:7, Homo sapiens (human) non-protein coding lnc-STX8-1:9, Homo sapiens (human) novel transcript, Homo sapiens (human) novel transcript, antisense to ARL15, Homo sapiens (human) novel transcript, antisense to SLC2A11, Homo sapiens long non-coding RNA NONHSAT192703.1, HSPA5, INTS6-AS1, JPX, LHFPL3-AS2, LINC00310, LINC00391, LINC00578, LINC01524, LINC02102, LINC02245, LINC02304,
LINC02363, LINC03117, LOC100507443, LOC101928510, LOC105369631, LOC105371143, LOC105371756, LOC105374041, LOC105374981, LOC105376325, LOC105377489, LOC105378179, LOC105378224, LOC107984704, LOC107984948, LOC107987043, LOC112268239, LOC124901404, LOC124903341, LOC124903629, LOC124903997, LOC124909475, MID1IP1-AS1, MIR217HG, RCAN2-DT,
RN7SL1, RN7SL2, RN7SL3, SBF2-AS1, SDHAP2, SEC24B-AS1, SEC61A1, SEC61A2, SEC61B, SEC61G, SEC62, SGTA, SGTB, SIL1, SNAP25-AS1, SNX3-AS1, SRP14, SRP19, SRP54, SRP68, SRP72, SRP9, SRPRA, SRPRB, SSR1,
SSR2, SSR3, SSR4, TRAM1, TRAM1L1, TRAM2, TRPM7-DT, TSPOAP1-AS1, UBL4A, ZBED5-AS1, ZFAND2B

Identifier: GO:0006612
Synonyms: protein membrane targeting; protein-membrane targeting
Parent terms: is a protein targeting; is a establishment of protein localization to membrane
Child terms with annotated genes: cotranslational protein targeting to membrane (178); post-translational protein targeting to endoplasmic reticulum membrane (18)
